# UK 5099

Organism: Homo sapiens
Source: Probes & Drugs

Targets (4):
- MPC1 (mitochondrial pyruvate carrier 1): inhibitor; biochemical pActivity 7.3
- MPC1L (mitochondrial pyruvate carrier 1 like): inhibitor; biochemical pActivity 7.28
- MPC2 (mitochondrial pyruvate carrier 2): inhibitor; biochemical pActivity 7.28
- SLC16A1 (solute carrier family 16 member 1): cellular pActivity 7.89
